# nitrazepam

Organism: Homo sapiens
Source: DSigDB
Evidence: PubChem bioassay activity

Targets (2):
- HPGD (15-hydroxyprostaglandin dehydrogenase): Potency 25.1189 uM
- IL1B (interleukin 1 beta)
